positive regulation of single-species biofilm formation
Escherichia coli K-12, Gene Ontology annotations

Any process that activates or increases the frequency, rate or extent of single-species biofilm formation.

Identifier: GO:1900192
Synonyms: up regulation of single-species biofilm formation; up-regulation of single-species biofilm formation; upregulation of single-species biofilm formation
Parent terms: is a positive regulation of cellular process; is a regulation of single-species biofilm formation
Regulates: positively regulates single-species biofilm formation
Child terms with annotated genes: positive regulation of single-species biofilm formation on inanimate substrate (2)
Aspect: biological process
Evidence codes: EXP inferred from experiment

Genes annotated directly (1):
- pyrR (DNA-binding transcriptional activator PyrR): acts upstream of or within, EXP PMID:23651997

Further genes annotated to more specific terms (2):
- dgcM (diguanylate cyclase DgcM)
- dgcZ (diguanylate cyclase DgcZ)
